# PMC8818217-12863 2022 1028 MOESM2 ESM.xls-2-Down Regulation Of mRNA

Organism: Homo sapiens
Source: Enrichr library Rummagene signatures
Set type: gene sets mined from supplementary tables of open-access papers
Resource: https://rummagene.com/

Labelled down (1149):
A2M, AASS, ABCA6, ABCA8, ABCA9, ABCB1, ABCC9, ABCD2, ABCG2, ABI3BP, ABLIM3, ABRA, ACACB, ACKR4, ACKR5, ACSM5, ACTA2, ACTC1, ACTG2, ADAM22, ADAM29, ADAM33, ADAMTS1, ADAMTS3, ADAMTS4,
ADAMTS5, ADAMTSL1, ADAMTSL3, ADAMTSL4, ADAMTSL5, ADARB1, ADARB2, ADCY2, ADCY5, ADCY8, ADCYAP1, ADGRA1, ADGRA2, ADGRB3, ADGRD1, ADGRF5, ADGRG4, ADGRL4, ADH1A, ADH1B, ADH1C, ADHFE1, ADIPOQ, ADRA1A, ADRA1D,
ADRB3, AEBP1, AFAP1L1, AFAP1L2, AGTR1, AHNAK, AHNAK2, AKAP12, AKT3, ALB, ALDH1A2, AMER2, AMHR2, AMPH, ANGPT1, ANGPT4, ANGPTL1, ANGPTL7, ANK2, ANKRD29, ANKRD33B, ANO5, ANO6, ANTXR2, ANXA13,
AOC3, AOX1, APBB1, APOD, APOL1, APOL2, APOL3, APOL4, APOLD1, AQP1, ARHGAP20, ARHGAP23, ARHGAP31, ARHGAP6, ARHGEF15, ARHGEF25, ARHGEF6, ARMCX1, ARMCX4, ARMCX5-GPRASP2, ART4, ASB2, ASB5, ASPA, ASPN,
ASXL3, ATF3, ATOH8, ATP1B2, ATP8B4, ATRNL1, AVPR1A, AVPR2, AXL, BACH2, BARX2, BCAN, BCHE, BCL6B, BEND6, BMERB1, BMPER, BNC2, BOC, BPI, BRS3, BTNL2, C1QTNF1, C1QTNF2, C1QTNF7,
C1QTNF9, C1QTNF9B, C1S, C6, C7, CA3, CA4, CAB39L, CACNA1C, CACNA1H, CACNA2D1, CACNB2, CADM3, CALCRL, CALD1, CALHM2, CALHM5, CAMK2A, CAPN11, CASQ2, CAV1, CAV2, CAV3, CAVIN1, CAVIN2,
CBLN1, CBLN4, CBX6, CBX7, CC2D2B, CCBE1, CCDC136, CCDC141, CCDC152, CCDC181, CCDC3, CCDC69, CCDC80, CCDC81, CCDC85A, CCIN, CCL15, CCL21, CCL23, CCM2L, CCN1, CCN2, CCN4, CCN5, CCND2,
CD209, CD22, CD300LG, CD302, CD33, CD34, CD93, CDC42EP3, CDH13, CDH19, CDH23, CDK15, CDO1, CDON, CELF2, CFD, CFL2, CHRDL1, CHRDL2, CHRNA4, CIDEC, CILP, CITED2, CLDN1, CLDN11,
CLDN5, CLEC14A, CLEC1A, CLEC3B, CLEC4G, CLEC9A, CLIC4, CLIP3, CLMP, CLSTN2, CLVS2, CMA1, CMKLR2, CMTM5, CMYA5, CNGA3, CNGB3, CNN1, CNNM1, CNR1, CNRIP1, CNTN4, COL14A1, COL16A1, COL20A1,
COL4A4, COL4A6, COL6A6, COLEC12, COPZ2, CORO2B, COX7A1, CPA3, CPE, CPEB1, CPED1, CPNE5, CPQ, CPXM2, CRB2, CREBRF, CRHBP, CRHR1, CRIM1, CRISP2, CRISP3, CRISPLD2, CRTAC1, CRYBG3, CSDC2,
CSGALNACT1, CSH1, CSH2, CSHL1, CSMD1, CSRP1, CTNNA3, CTSG, CTSK, CX3CR1, CXCL12, CYBRD1, CYP11A1, CYP1B1, CYP2U1, CYRIA, CYS1, CYYR1, DACH2, DACT3, DAW1, DCAF12L1, DCAF12L2, DCHS1, DCLK1,
DCN, DDR2, DDX25, DEFB124, DENND2A, DENND2B, DES, DGKB, DGKG, DIO3, DIPK1A, DIPK2B, DIRAS1, DIXDC1, DLG2, DMD, DNAJB4, DNASE1L3, DOK5, DPP6, DPT, DPYD, DPYSL3, DRP2, DSCAML1,
DSEL, DTNA, DUSP1, DUSP26, DYNLT5, DZIP1, EBF1, EBF2, EBF3, ECM2, ECRG4, ECSCR, ECT2L, EDIL3, EDNRA, EDNRB, EFEMP1, EGR1, EHD2, ELMOD1, EMCN, EMILIN1, EML5, ENAM, ENOX1,
ENPEP, ENPP1, ENPP2, ENPP6, EPHA3, EPHA5, EPHB6, ERG, ERP27, ESPNL, EVA1C, EVC, EXTL1, EYA4, F10, F8, FAM107A, FAM110B, FAM110D, FAM131B, FAM13C, FAM162B, FAM180A, FAM241A, FAP,
FAXDC2, FBLN5, FBN1, FBXL22, FBXL7, FBXO17, FBXO32, FBXO40, FCER1A, FERMT2, FEZ1, FFAR1, FFAR4, FGD5, FGF10, FGF16, FGF2, FGF7, FGL2, FHL1, FHL5, FIBIN, FILIP1, FILIP1L, FLI1,
FLNA, FLNC, FLRT2, FLT4, FNDC5, FOS, FOSB, FOXI2, FOXL2, FOXP2, FREM1, FRMD3, FRMD6, FRMD7, FRMPD3, FRY, FXYD1, FXYD6, FXYD6P3, FZD4, FZD7, GAB2, GAB4, GAL3ST3, GALNT15,
GALNT17, GALR1, GARNL3, GAS1, GAS6, GASK1B, GATA4, GATA5, GATA6, GC, GCOM1, GDF6, GEM, GFRA1, GH1, GH2, GHR, GIMAP1, GIMAP5, GIMAP6, GIMAP7, GIMAP8, GJC1, GLI2, GLI3,
GLIPR1L2, GLP2R, GLT1D1, GLT8D2, GNA14, GNAL, GNAO1, GNAZ, GNG11, GNG7, GP5, GPIHBP1, GPM6A, GPR12, GPR161, GPR17, GPR20, GPR88, GPRASP1, GPRASP2, GREM1, GRIA1, GRIA3, GRID1, GRIN2A,
GRK5, GRM7, GSDME, GSN, GSPT2, GSTM1, GSTM5, GUCY1A2, GYPC, HAND2, HAPLN2, HAS1, HBB, HBD, HDX, HEG1, HEPH, HEYL, HFM1, HGF, HIF3A, HIGD1B, HLF, HMCN2, HMGCLL1,
HOXC5, HOXC8, HOXD3, HOXD4, HPCAL4, HPSE2, HRCT1, HSD17B13, HSD17B6, HSPA12B, HSPB2, HSPB3, HSPB6, HSPB7, HSPB8, HTR2A, HTR2B, IFFO1, IGFBP5, IGFBP6, IGSF10, IGSF9B, IHO1, IL33, IL6,
ILK, IMPG2, INHA, INKA2, INMT, IQSEC3, IRAG1, IRS4, ITGA11, ITGA7, ITGA8, ITGB1BP2, ITLN1, ITLN2, ITM2A, ITPR1, JAM2, JAM3, JAZF1, JCAD, JPH2, JPH4, KANK2, KANK3, KATNAL1,
KCNA1, KCNA4, KCNA5, KCNAB1, KCNB1, KCND2, KCND3, KCNE4, KCNH2, KCNIP4, KCNJ8, KCNMA1, KCNMB1, KCNMB2, KCNN3, KCNS2, KCNT2, KCTD12, KCTD8, KDR, KIAA1210, KIAA1755, KIAA2012, KIF26A, KL,
KLF17, KLF2, KLF4, KLF6, KLF7, KLF9, KLHDC1, KLHDC8A, KLHL10, KLHL33, KLHL38, KLHL4, KNDC1, KRT222, KY, LAMA2, LAMA4, LAYN, LCN10, LCN6, LDB2, LDB3, LDLRAD2, LEFTY2, LEPR,
LGI2, LGI3, LGI4, LHFPL6, LHX6, LIFR, LIMS2, LIN7A, LINC02210-CRHR1, LINGO2, LIPI, LMCD1, LMOD1, LONRF2, LPAR4, LPP, LRCH2, LRFN5, LRRC2, LRRC32, LRRC8C, LRRK2, LRRN4CL, LRRTM3, LSMEM2,
LTBP4, LTC4S, LYVE1, MAF, MAG, MAGEE2, MAGEH1, MAGEL2, MAGI2, MAMDC2, MAN1C1, MAOB, MAP10, MAP3K20, MAP7D3, MAPK10, MAS1, MASP1, MC4R, MCAM, MCHR1, MDFIC, MDGA1, MEDAG, MEF2C,
MEIS3, MEIS3P1, MEIS3P2, MEOX1, MEOX2, METTL21C, MFAP4, MFAP5, MGARP, MGP, MITF, MLC1, MMP27, MMP28, MMRN1, MMRN2, MN1, MPZ, MRGPRE, MRGPRF, MROH2B, MS4A2, MSRB3, MTUS2, MXRA7,
MYADM, MYCT1, MYH1, MYH11, MYH2, MYL9, MYLK, MYOC, MYOCD, MYOM1, MYOT, MYOZ2, MYOZ3, MYZAP, N4BP2L1, NAALAD2, NAALADL1, NACAD, NAP1L2, NAP1L3, NAT1, NAT2, NAV3, NBEA, NCAM1,
NDN, NDNF, NDST4, NECAB1, NEDD4, NEFL, NEFM, NEGR1, NEURL1, NEXN, NFASC, NGB, NGF, NGFR, NIBAN1, NKAPL, NLGN1, NLGN3, NLRP14, NOSTRIN, NOVA1, NPAS4, NPR1, NPR2, NPY1R,
NPY5R, NR1H4, NR2F1, NR2F2, NR3C1, NR3C2, NR4A1, NR4A3, NR5A1, NRG3, NRK, NTRK3, NUDT10, NUDT11, NXF3, NXPE3, NXPH2, NXPH3, NYAP1, OGN, OLFML1, OLFML2A, OMD, OPCML, OSR2,
OSTN, OTC, OTOP2, OTUD7A, OVGP1, P2RX1, P2RY12, PABPC5, PAK3, PALLD, PALM2AKAP2, PAPPA, PBX1, PBX3, PCBP3, PCDH20, PCDHB15, PCDHB4, PCDHB5, PCDHB7, PCDHGA12, PCDHGA2, PCDHGA3, PCDHGA4, PCDHGA5,
PCDHGA6, PCDHGB8P, PCDHGC5, PCOLCE2, PCSK2, PDE10A, PDE1A, PDE1B, PDE1C, PDE2A, PDE5A, PDE7B, PDE8B, PDGFRA, PDGFRL, PDK4, PDLIM3, PDZD4, PDZRN4, PEAR1, PEG3, PENK, PER1, PER3, PGA3,
PGA4, PGA5, PGAP4, PGM5, PHLDB2, PHYHIP, PI15, PI16, PIANP, PID1, PINLYP, PIP4P2, PIPOX, PKD2, PKIA, PKNOX2, PLA2G2A, PLA2G5, PLAC9, PLCL1, PLCXD3, PLEKHH2, PLIN4, PLK5, PLN,
PLP1, PLPP7, PLSCR4, PM20D1, PMP22, PNMA8B, PNOC, PODN, POLR2M, PON3, POPDC2, POSTN, PPM1K, PPP1R12B, PPP1R16B, PPP1R3C, PPP2R2B, PPP4R4, PRDM5, PRDM8, PRELP, PRG4, PRICKLE2, PRIMA1, PRKAR2B,
PRKG1, PRLHR, PRND, PRNP, PROCR, PROK1, PROS1, PRRG3, PRRT2, PRSS35, PRSS57, PRUNE2, PRX, PSD, PTCHD1, PTGDR, PTGDR2, PTGER3, PTGFR, PTGIS, PTPN5, PTPRB, PTPRN2, PTPRO, PTPRQ,
PTPRT, PURG, PWWP3B, PYGM, RAB23, RAB3C, RAB9B, RADIL, RADX, RALYL, RAMP1, RANBP3L, RAP2C, RAPGEF4, RASA4, RASA4B, RASGRP2, RASL12, RASSF2, RASSF8, RBFOX3, RBM24, RBMS3, RCAN2, RECK,
REEP1, REM1, RERG, RERGL, RFTN2, RGN, RGS2, RGS5, RGS9, RHOJ, RIC3, RIMS3, RIPOR2, RIPOR3, RNASE4, RNF112, ROBO3, ROBO4, RPE65, RPRM, RPS6KA6, RSPO1, RSPO3, RTL3, RUNDC3B,
RUNX1T1, RXFP2, RYR3, S1PR1, SAMD4A, SAMD5, SCARA3, SCARA5, SCN2B, SCN3B, SCN4B, SCN7A, SCRG1, SCUBE1, SEL1L2, SELE, SELENOP, SELP, SEMA6D, SERPINF1, SERTM1, SERTM2, SETBP1, SETD7, SFMBT2,
SFRP1, SGCA, SGCE, SGCG, SH3BP5, SH3GL2, SHE, SHISAL1, SIGLEC10, SIGLEC11, SIGLEC16, SIGLEC6, SLC10A6, SLC16A11, SLC16A7, SLC1A7, SLC22A3, SLC24A3, SLC25A25, SLC2A4, SLC30A8, SLC35F1, SLC35F4, SLC45A1, SLC6A13,
SLC6A4, SLC7A2, SLC7A3, SLC8A1, SLC8A2, SLC9A9, SLIT3, SLITRK2, SLITRK3, SLITRK5, SLMAP, SMIM10, SMIM10L1, SMIM10L2A, SMIM10L2B, SMOC2, SMTN, SNAI2, SNAP25, SNCA, SNCG, SNTG2, SOCS2, SORBS1, SORCS1,
SORCS3, SOX15, SOX18, SOX3, SOX7, SPAG6, SPARCL1, SPATA4, SPEG, SPHKAP, SPOCK3, SPTA1, SRL, SRPX, SSC5D, SSPN, SSTR3, ST6GALNAC3, ST8SIA1, STAB2, STAC, STAR, STARD8, STARD9, STAT5B,
STEAP4, STK26, STON1, STON1-GTF2A1L, STXBP1, STXBP5L, SUSD3, SV2B, SVEP1, SVIL, SYDE1, SYNC, SYNE1, SYNE3, SYNM, SYNPO, SYNPO2, SYPL2, SYT1, SYT15, SYT15B, SYT9, SYTL4, SYTL5, TACC1,
TACR2, TAFA1, TAGLN, TAL1, TAMALIN, TBC1D2B, TCEAL1, TCEAL3, TCEAL5, TCEAL7, TCF21, TCF23, TEF, TEK, TEX15, TGFB1I1, TGFBR2, TGFBR3, THBD, THBS1, THBS2, THRB, THSD1, TIE1, TIMP2,
TIMP3, TIMP4, TIPE3, TLE4, TLL1, TMEM132C, TMEM196, TMEM200A, TMEM200B, TMEM221, TMEM229A, TMEM252, TMEM255A, TMEM47, TMOD2, TNNT3, TNS1, TNS2, TNXA, TNXB, TPM1, TPM2, TPO, TPSAB1, TPSB2,
TPSG1, TRARG1, TRDN, TRIM61, TRIM63, TRIM9, TRPC1, TRPC4, TRPC5OS, TSC22D3, TSHZ3, TSPAN18, TSPAN2, TSPAN7, TSPYL5, TTYH1, TTYH2, TUB, TUBB6, TXLNB, TXNIP, UGT2B10, UGT2B11, UGT2B15, UGT2B17,
UGT2B28, UGT2B4, UGT2B7, UNC80, UST, VAT1L, VCAM1, VEGFD, VGLL3, VIP, VIPR2, VIT, VSIR, VSTM4, VWA7, VWC2, VXN, WDR17, WFIKKN2, WIPF3, WNT2B, WNT9B, WSCD2, WT1, XPNPEP2,
YPEL4, ZBTB16, ZC3H12B, ZCCHC12, ZCCHC18, ZCCHC24, ZDBF2, ZDHHC15, ZEB1, ZEB2, ZFP36, ZFPM2, ZIK1, ZNF107, ZNF208, ZNF334, ZNF366, ZNF454, ZNF483, ZNF521, ZNF729, ZNF880, ZNF91, ZNF99

Study: PMC8818217
